Gene set: Secretory granule lumen
Species: Homo sapiens
Database: Enrichr library Jensen COMPARTMENTS
Set type: proteins located in a subcellular compartment
Resource: http://compartments.jensenlab.org/

Genes (85):
A1BG A2M ACTN1 ACTN2 ACTN4 AHSG ALB ALDOA APOA1 APOH APP CDC37L1 CFD CLEC3B CLU CTSW DBH DEFA1 DEFA1B DEFA3 DEFA5 ECM1 EGF F13A1 F5
F8 FAM3C FGA FGB FGG FN1 GAS6 GCG GHRL GIP HGF HRG IGF1 IGF2 INS ISLR ITIH3 ITIH4 KNG1 LEFTY2 LGALS3BP MMRN1 ORM1 ORM2 PCSK1
PCSK2 PDGFA PDGFB PF4 PLG POMC PPBP PROS1 PRSS57 QSOX1 RARRES2 SCG3 SELENOP SERPINA1 SERPINA3 SERPINA4 SERPINE1 SERPINF2 SERPING1 SPACA7 SPP2 SRGN TF TGFB1 TGFB2
TGFB3 THBS1 TIMP1 TIMP3 TMSB4X VEGFA VEGFB VEGFC VEGFD VWF
